Set: outer dynein arm (GO:0036157)
Species: Drosophila melanogaster
Database: FlyEnrichr library GO Cellular Component 2018
Set type: genes annotated to a Gene Ontology cellular component

Genes (18):
- ODA-Dnal1 (Outer dynein arm dynein axonemal light chain 1)
- CG16837 (uncharacterized protein)
- CG9313 (uncharacterized protein)
- Dnai2 (dynein, axonemal, intermediate chain 2)
- robls54B (roadblock similar 54B)
- robl22E (robl22E)
- Dhc1 (Dynein heavy chain 1)
- CG10822 (uncharacterized protein)
- robl37BC (robl37BC)
- kl-3 (male fertility factor kl3)
- CG3339 (uncharacterized protein)
- Dhc93AB (Dynein heavy chain at 93AB)
- CG10859 (uncharacterized protein)
- robl62A (robl62A)
- CG10834 (uncharacterized protein)
- CG1571 (uncharacterized protein)
- robl (roadblock)
- CG31275 (uncharacterized protein)
